Gene list: PMC6487024-13148 2019 658 MOESM2 ESM.xlsx-S11-Pr Intrc ADNP-2-Unnamed 1 ADNP
Species: Homo sapiens
Database: Enrichr library Rummagene transcription factors
Study: PMC6487024
Set type: gene sets mined from supplementary tables of open-access papers
Resource: https://rummagene.com/

Genes (14):
- ARHGAP32 (Rho GTPase activating protein 32)
- ANPEP (alanyl aminopeptidase, membrane)
- AJUBA (ajuba LIM protein)
- RALGPS2 (Ral GEF with PH domain and SH3 binding motif 2)
- PTOV1 (PTOV1 extended AT-hook containing adaptor protein)
- PTPN3 (protein tyrosine phosphatase non-receptor type 3)
- PPFIBP1 (PPFIB scaffold protein 1)
- SLC1A2 (solute carrier family 1 member 2)
- SFN (stratifin)
- AURKAIP1 (aurora kinase A interacting protein 1)
- LAD1 (ladinin 1)
- KCNK9 (potassium two pore domain channel subfamily K member 9)
- PKP2 (plakophilin 2)
- KCNK3 (potassium two pore domain channel subfamily K member 3)
